tRNA aminoacylation
Macaca mulatta, Gene Ontology annotations

The chemical reactions and pathways by which the various amino acids become bonded to their corresponding tRNAs. The most common route for synthesis of aminoacyl tRNA is by the formation of an ester bond between the 3'-hydroxyl group of the most 3' adenosine of the tRNA and the alpha carboxylic acid group of an amino acid, usually catalyzed by the cognate aminoacyl-tRNA ligase. A given aminoacyl-tRNA ligase aminoacylates all species of an isoaccepting group of tRNA molecules.

Identifier: GO:0043039
Synonyms: aminoacyl-tRNA biosynthesis; aminoacyl-tRNA biosynthetic process; tRNA charging
Parent terms: is a tRNA metabolic process; is a amino acid activation
Child terms with annotated genes: tRNA aminoacylation for protein translation (40); glutaminyl-tRNAGln biosynthesis via transamidation (3)
Aspect: biological process
Evidence codes: IEA electronic annotation

Genes annotated directly: involved in, IEA (13):
AARS2, LOC712203, YARS2, EPRS1, DARS2, FARS2, AARS1, TARS2, FARSA, QARS1, TARS1, EARS2, TARS3

Further genes annotated to more specific terms (31):
- AIMP1 (aminoacyl tRNA synthetase complex interacting multifunctional protein 1)
- CARS1 (cysteinyl-tRNA synthetase 1)
- CARS2 (cysteinyl-tRNA synthetase 2, mitochondrial)
- DALRD3 (DALR anticodon binding domain containing 3)
- DARS1 (aspartyl-tRNA synthetase 1)
- FARSB (phenylalanyl-tRNA synthetase subunit beta)
- GARS1 (glycyl-tRNA synthetase 1)
- GATB (glutamyl-tRNA amidotransferase subunit B)
- GATC (glutamyl-tRNA amidotransferase subunit C)
- HARS1 (histidyl-tRNA synthetase 1)
- HARS2 (histidyl-tRNA synthetase 2, mitochondrial)
- IARS1 (isoleucyl-tRNA synthetase 1)
- IARS2 (isoleucyl-tRNA synthetase 2, mitochondrial)
- KARS1 (lysyl-tRNA synthetase 1)
- LARS1 (leucyl-tRNA synthetase 1)
- LARS2 (leucyl-tRNA synthetase 2, mitochondrial)
- MARS1 (methionyl-tRNA synthetase 1)
- MARS2 (methionyl-tRNA synthetase 2, mitochondrial)
- NARS1 (asparaginyl-tRNA synthetase 1)
- NARS2 (asparaginyl-tRNA synthetase 2, mitochondrial)
- PARS2 (prolyl-tRNA synthetase 2, mitochondrial)
- QRSL1 (glutaminyl-tRNA amidotransferase subunit QRSL1)
- RARS1 (arginyl-tRNA synthetase 1)
- RARS2 (arginyl-tRNA synthetase 2, mitochondrial)
- SARS1 (seryl-tRNA synthetase 1)
- SARS2 (seryl-tRNA synthetase 2, mitochondrial)
- VARS1 (valyl-tRNA synthetase 1)
- VARS2 (valyl-tRNA synthetase 2, mitochondrial)
- WARS1 (tryptophanyl-tRNA synthetase 1)
- WARS2 (tryptophanyl tRNA synthetase 2, mitochondrial)
- YARS1 (tyrosyl-tRNA synthetase 1)
